NIPSNAP1
Homo sapiens, miEAA, NPInter mature

microRNAs (13):
hsa-miR-1224-3p, hsa-miR-1236-3p, hsa-miR-1251-5p, hsa-miR-1260b, hsa-miR-143-3p, hsa-miR-2113, hsa-miR-3167, hsa-miR-3183, hsa-miR-3199, hsa-miR-4252, hsa-miR-4770, hsa-miR-6088, hsa-miR-876-3p
